Organism: Homo sapiens
Source: ChEA3 tissue library, heart
Content: genes co-expressed with the factor in samples of this tissue

Co-expressed genes (300):
MBNL2, VAMP4, TACC1, SCML1, FAM120A, ELF1, ESYT2, EPAS1, SAMD8, ZNF25, C6orf89, PCGF5, PDE8A, SETD7, TANK, POU6F1, JAK1, NEK7, TEP1, DOP1B, ELL2, SP100, MRPS10, CALCOCO2, MFSD6,
KLC1, PTPRM, CBLB, PNPO, PSME4, WDR47, IRAK4, TAPT1, MBD2, MTMR10, PARP9, TENT2, TDRD7, ECPAS, CDH13, TRMT2B, RNF11, PTPDC1, OPTN, SOS2, SPIRE1, SLC49A4, GID4, PDE4A, ZMYM6,
CYP4V2, MTM1, IL15, KCND3, UBE3C, CRACR2A, FBXL3, MAP3K3, IFNGR1, CLIP4, IFNAR1, ANKRD27, IFT46, BECN1, RMC1, SLC39A14, ZMYND11, PRXL2C, TGFBR2, SETD3, PCYT1A, RAB3GAP1, NAPG, UBR2, ACOT9,
SNX19, CD55, EMP1, UBN1, KCTD9, MMGT1, CCDC186, PURA, PPFIBP1, RABGEF1, DNAJC24, PLEKHA3, GCLC, TAOK3, FHIP2A, TMEM43, BCL2L13, NDEL1, ARNT, RNF149, NSMAF, MBTPS1, DPP8, CPQ, RABEP1,
KLHL36, RNF115, LATS2, NUB1, SLC22A15, ARHGEF7, SPAG9, TIMP3, SEC22C, ACO1, RHBDF2, PRKCE, PDE12, NEGR1, SLC25A32, ACAD11, CPNE8, RRM2B, RNF13, USP12, IRF1, TMEM38B, KAT2B, LIMCH1, CNRIP1,
GIT2, DCTN4, FBXO28, ZHX1, MAP3K14, PALM2AKAP2, ENPP4, CDH19, THRB, CHMP3, PPP3CB, ZNF224, FEM1C, ANGPTL1, KDSR, STRN3, NPLOC4, RNFT1, KLF7, KLF10, ODR4, CRK, MAT2B, USP53, TMEM131,
EBF1, MAP3K6, ARL8B, LMBRD2, MOB3C, HBS1L, CASP4, TXNDC15, CHURC1, APOL3, HCFC2, KIFBP, SLC35F6, TMED5, EBF3, ARHGEF37, GOLGA1, NLRC5, ZNF189, USP40, EXOC8, IPPK, OSBPL1A, TM2D1, PICALM,
PTPN12, SUPV3L1, PCBD2, CYLD, PUS10, ANXA11, CCDC47, MTRR, GTPBP10, MAP4K3, PID1, SYBU, IKBKB, LONRF3, IGIP, JADE2, ZFP91, CORO2B, KIF5B, CD58, SMARCA2, SAMD4A, CLIP1, BICD2, CNEP1R1,
MAP7D3, UCHL5, TPO, FAM13B, KIF1C, CREBL2, EEA1, ARHGEF10, WDR37, SYNJ1, UBE2F, SNX1, RAB30, DDHD2, SLC8B1, FCHSD2, NIBAN1, KLHDC1, EYA4, MIER1, ATG16L1, NPAS2, PITPNM2, TRAPPC10, NFKB1,
ITM2B, FAM114A2, ARHGAP17, TAPBP, BAG2, ATG14, PRKAR1A, TPMT, TSPAN31, EFR3A, VTI1B, DOCK3, WDR31, TRIM38, TEX2, PIGK, KIF16B, LMBRD1, KCTD18, FGD4, SBDS, HERC3, USO1, ABHD2, ARHGAP25,
PLEKHM1P1, MDFIC, GSAP, SLC22A5, ABCA5, TXNDC11, PTPRE, RNF19A, GRB10, DNAJC3, RNASEL, CEP112, PHLDB1, TRAK2, B4GALNT1, FLT3LG, BLZF1, SH2B3, MFN1, CPT1A, NOM1, GPR155, TBK1, IPO8, LPL,
EOGT, CTBS, BIVM, PLA2G4C, CTSO, CYTH3, FCHO2, MPP3, USP16, SLC15A4, ZNF461, UPRT, ZZEF1, KATNAL1, BIRC3, B3GLCT, TRIM4, SLFN11, FBXW7, RIN3, TCHP, ADPRH, MTFR1, PLPP3, IL18R1

Transcription factor: ARNTL (basic helix-loop-helix ARNT like 1)
